# REM sleep behavior disorder

Organism: Danio rerio
Source: Alliance of Genome Resources disease annotations
Evidence codes: IEA electronic annotation

A sleep disorder that involves abnormal behavior including the acting out of violent or dramatic dreams during the sleep phase with rapid eye movement.

Associated genes (1):
- glra1 (glycine receptor, alpha 1): implicated via orthology, IEA based on GLRA1 (Hsa)

Identifier: DOID:9091
Synonyms: rapid eye movement sleep behavior disorder; Rapid eye movement sleep behaviour disorder; REM Behavior Disorder; REM behavior disorders; REM sleep behaviour disorder
Parent terms: is a REM Sleep Parasomnias
